Gene list: Stricture Of Ureter
Species: Homo sapiens
Database: Harmonizome dataset DisGeNET Gene-Disease Associations
Link: https://www.disgenet.org/browser/0/1/0/C3887590
Set type: disease
Association: gene-disease associations curated from genetic association studies
Measurement: genetic association by data aggregation from genome-wide association and other genetic association studies

Genes (12):
CDH11, CTLA4, FLNA, HAVCR1, HLA-DPA1, HLA-DPB1, LCN2, MAP3K7, PIGT, PRTN3, PTPN22, SETBP1
